Organism: Homo sapiens
Source: Harmonizome dataset HPO Gene-Disease Associations
Set type: phenotype
Association: gene-phenotype associations by mapping disease genes to disease phenotypes
Measurement: association by data aggregation

Genes (41):
- MT-TH (mitochondrially encoded tRNA histidine)
- MT-TF (mitochondrially encoded tRNA phenylalanine)
- GJA1 (gap junction protein alpha 1)
- LMNA (lamin A/C)
- MT-ND1 (mitochondrially encoded NADH dehydrogenase 1)
- MT-TL1 (mitochondrially encoded tRNA leucine 1 (UUA/G))
- TERC (telomerase RNA component)
- COL3A1 (collagen type III alpha 1 chain)
- KRT14 (keratin 14)
- MT-CO2 (mitochondrially encoded cytochrome c oxidase II)
- CTSC (cathepsin C)
- VDR (vitamin D receptor)
- ALPL (alkaline phosphatase, biomineralization associated)
- DST (dystonin)
- NOTCH2 (notch receptor 2)
- SH3PXD2B (SH3 and PX domains 2B)
- FIG4 (FIG4 phosphoinositide 5-phosphatase)
- PHEX (phosphate regulating endopeptidase X-linked)
- MT-TS2 (mitochondrially encoded tRNA serine 2 (AGU/C))
- DKC1 (dyskerin pseudouridine synthase 1)
- FERMT1 (FERM domain containing kindlin 1)
- MT-TQ (mitochondrially encoded tRNA glutamine)
- MT-TS1 (mitochondrially encoded tRNA serine 1 (UCN))
- TNFRSF11B (TNF receptor superfamily member 11b)
- EDARADD (EDAR associated via death domain)
- ZMPSTE24 (zinc metallopeptidase STE24)
- TP63 (tumor protein p63)
- SNX10 (sorting nexin 10)
- WNT10A (Wnt family member 10A)
- MT-ND6 (mitochondrially encoded NADH dehydrogenase 6)
- MT-CO3 (mitochondrially encoded cytochrome c oxidase III)
- TCIRG1 (T cell immune regulator 1, ATPase H+ transporting V0 subunit a3)
- RUNX2 (RUNX family transcription factor 2)
- EDAR (ectodysplasin A receptor)
- MT-TW (mitochondrially encoded tRNA tryptophan)
- TRAF6 (TNF receptor associated factor 6)
- MT-ND5 (mitochondrially encoded NADH dehydrogenase 5)
- CLCN7 (Cl-/H+ antiporter 7)
- MT-ND4 (mitochondrially encoded NADH dehydrogenase 4)
- MT-CO1 (mitochondrially encoded cytochrome c oxidase I)
- TNFSF11 (TNF superfamily member 11)

Gene set: premature loss of teeth
Premature loss of teeth not related to trauma or neglect. (Human Phenotype Ontology, HP_0006480)
Link: http://compbio.charite.de/hpoweb/showterm?id=HP:0006480
